Chilabothrus striatus: curated Gene Ontology annotations
Source: UniProt-GOA
Evidence codes: ISS sequence or structural similarity

mitochondrial inner membrane (cellular component, GO:0005743)
- MT-CYB (Cytochrome b): located in, ISS
